peptidyl-serine ADP-deribosylation
Xenopus laevis, Gene Ontology annotations

The removal of ADP-ribose from ADP-ribosylserine.

Identifier: GO:0140290
Parent terms: is a protein de-ADP-ribosylation
Aspect: biological process
Evidence codes: IEA electronic annotation

Genes annotated directly (2):
- adprs.S (ADP-ribosylserine hydrolase S homeolog): acts upstream of or within, IEA
- adprs.L (ADP-ribosylserine hydrolase L homeolog): acts upstream of or within, IEA
